microRNA set: GO0016538 cyclin dependent protein kinase regulator activity
Species: Mus musculus
Database: miEAA, miRWalk GO mature

microRNAs (11):
mmu-let-7b-5p, mmu-miR-103-3p, mmu-miR-122-5p, mmu-miR-15a-5p, mmu-miR-16-5p, mmu-miR-195a-5p, mmu-miR-30e-5p, mmu-miR-340-5p, mmu-miR-362-5p, mmu-miR-449a-5p, mmu-miR-758-3p
